# cellular response to interleukin-13

Organism: Rattus norvegicus
Source: Gene Ontology annotations
Aspect: biological process
Evidence codes: IEP expression pattern; ISO sequence orthology; ISS sequence or structural similarity

Any process that results in a change in state or activity of a cell (in terms of movement, secretion, enzyme production, gene expression, etc.) as a result of an interleukin-13 stimulus.

Genes annotated directly (3):
- Alox15 (arachidonate 15-lipoxygenase): involved in, ISS; ISO
- Ccn2 (cellular communication network factor 2): involved in, IEP PMID:21804025
- Shpk (sedoheptulokinase): involved in, ISO

Further genes annotated to more specific terms (7):
- Cd300lf (Cd300 molecule-like family member F)
- Il13 (interleukin 13)
- Il13ra1 (interleukin 13 receptor subunit alpha 1)
- Il13ra2 (interleukin 13 receptor subunit alpha 2)
- Il4r (interleukin 4 receptor)
- Jak1 (Janus kinase 1)
- Stat6 (signal transducer and activator of transcription 6)

Identifier: GO:0035963
Synonyms: cellular response to IL-13
Parent terms: is a response to interleukin-13; is a cellular response to cytokine stimulus
Child terms with annotated genes: interleukin-13-mediated signaling pathway (7)
